t70-white-adipose_female_8w
Rattus norvegicus (genes given as human orthologs), Harmonizome dataset MoTrPAC Rat Endurance Exercise Training

rat tissue sample identified by [tissue]_[sex]_[age in weeks] (Molecular Transducers of Physical Activity Consortium)

Set type: tissue sample
Association: gene-tissue sample association by differential expression of gene across tissue samples
Measurement: gene expression by RNA-seq

High expression (76):
NR1I4, CSN1S2BP, CSN1S1, QSOX1, DHRS11, CRABP2, SLC5A1, SCGB2A2, RAPSN, MUC15, TMPRSS4, CSN3, CSN2, BCL2L15, LALBA, MIA, F3, OLAH, ENDOU, FASN, GJB1, SOD1, XYLT2, DMKN, FAM20C,
BTN1A1, ACACB, FADS1, SLC28A3, DNAJC6, AQP3, CSN1S2AP, HMGCS2, SPMIP11, AURKA, WFDC3, SCGB2A1, MUC1, PIGR, STARD10, ADGRF2P, DCLRE1C, ATP2C2, ADCY10, MIEN1, MRPS6, SMPDL3B, SREBF1, ACSF2, LCN2,
PLET1, ELF5, AASS, SAT1, AACS, SOWAHB, NKPD1, NXN, CFB, CYP24A1, KCNN4, SLC45A3, SLC44A4, SLC14A1, FAM110A, TMEM25, CD177, HACD2, ACOT1, ALDOC, RWDD2A, GJB2, TMEM79, PLSCR1, PRRG2,
SLC16A1

Low expression (7):
FAM131A, DCUN1D2, TMPRSS11A, GP2, ID3, JUND, C1QTNF6
